GO term: positive regulation of transcription by RNA polymerase II
Species: Canis lupus familiaris
Database: Gene Ontology annotations
Description: Any process that activates or increases the frequency, rate or extent of transcription from an RNA polymerase II promoter.
Identifier: GO:0045944
Synonyms: activation of transcription from RNA polymerase II promoter; positive regulation of transcription from Pol II promoter; positive regulation of transcription from RNA polymerase II promoter; stimulation of transcription from RNA polymerase II promoter; up regulation of transcription from RNA polymerase II promoter; up-regulation of transcription from RNA polymerase II promoter
Parent terms: is a regulation of transcription by RNA polymerase II; is a positive regulation of DNA-templated transcription
Regulates: positively regulates transcription by RNA polymerase II
Child terms with annotated genes: carbon catabolite activation of transcription from RNA polymerase II promoter (3); positive regulation of transcription of Notch receptor target (4); positive regulation of transcription elongation by RNA polymerase II (23); positive regulation of transcription initiation by RNA polymerase II (28); positive regulation of snRNA transcription by RNA polymerase II (2)
Aspect: biological process
Evidence codes: IBA biological aspect of ancestor; IDA direct assay; IEA electronic annotation; ISS sequence or structural similarity

Genes annotated directly (6):
- AR (androgen receptor): involved in, IBA; ISS
- ARHGEF2 (Rho/Rac guanine nucleotide exchange factor 2): involved in, IEA; ISS
- FGF1 (fibroblast growth factor 1): involved in, IEA; ISS
- POU1F1 (POU class 1 homeobox 1): involved in, ISS; IEA
- TGFB1 (transforming growth factor beta 1): involved in, IEA; ISS
- TP53 (tumor protein p53): involved in, IDA PMID:25890299; ISS; IBA

Genes annotated directly: involved in, IEA (573):
A0A8I3NED1, A0A8I3PQH9, A0A8I3PS08, A0A8I3PVQ3, A0A8I3RR41, A0A8I3RZN4, A0A8I3S165, A0A8I3SCL8, ABHD14B, ACVR1, ADIRF, AGO1, AGO2, AHR, AKNA, ALX4, ANKRD44, APBB2, ARID3A, ARNT, ASB10, ASCL5, ASXL3, ATF1, ATF2,
ATF3, ATF4, ATF5, ATF6, ATM, ATMIN, ATRX, BACH1, BARHL1, BARHL2, BARX2, BATF, BCL9, BCL9L, BMAL1, BMPR1A, BMPR2, BPTF, BRCA1, BRD8, CAMK1, CAMTA1, CAMTA2, CASZ1, CCDC62,
CCN1, CDC5L, CDH13, CDK12, CDK13, CDK7, CDK9, CDX1, CDX2, CDX4, CEBPB, CEBPE, CEBPG, CEBPZ, CHD6, CHD8, CHP2, CITED1, CITED2, CLOCK, COPS5, CREB3, CREB3L2, CREB3L3, CREB3L4,
CREBRF, CRX, CSF3, CSRNP1, CSRNP2, CSRNP3, CTCF, CTCFL, CTR9, CYTL1, DDIT3, DDRGK1, DDX17, DHX36, DLX1, DLX3, DLX5, DMRT1, DMRT2, DVL1, DVL2, E2F1, E2F3, E2F4, E2F5,
E2F7, E2F8, E4F1, EAF2, EBF1, EBF2, EBF4, EDN1, EFCAB7, EGFR, EGLN1, EGR1, EGR3, EHF, EIF4A1, ELF1, ELF3, ELF5, ELK1, ELK4, ENG, EPAS1, ERG, ESR1, ESRRA,
ETS2, ETV1, ETV6, F2RL1, FADD, FEZF2, FHOD1, FOS, FOXA1, FOXA2, FOXA3, FOXC2, FOXD2, FOXF1, FOXI1, FOXJ1, FOXJ2, FOXJ3, FOXK2, FOXM1, FOXN1, FOXO1, FOXO3, FOXO4, FOXP3,
FOXR1, FSTL3, FZD1, FZD4, FZD5, GABPA, GALR2, GALR3, GBX2, GCM1, GCM2, GDF2, GDNF, GFI1B, GLI2, GLI3, GLIS1, GLMP, GMNC, GPER1, GPS2, GREM1, GRHL1, GRHL2, GRHL3,
GSK3A, GSX1, GTF2A1, GTF2F1, GTF2F2, HAND1, HAND2, HCFC1, HCLS1, HDAC1, HDAC2, HDAC3, HDAC4, HES6, HEXB, HEY2, HEYL, HHEX, HIF1A, HINFP, HIVEP1, HLTF, HMGB1, HMGB2, HNRNPU,
HOXA1, HOXA10, HOXA13, HOXA5, HOXA7, HOXA9, HOXB1, HOXB2, HOXB5, HOXB7, HOXC10, HOXC11, HOXC13, HOXC5, HOXD10, HOXD13, HOXD3, HRAS, HSF2, IER2, IGBP1, IGF2, IKBKG, IKZF3, IL13,
IL26, IL5, INHBA, INO80, IRF1, IRF3, IRF4, IRF5, IRF6, IRF8, IRX3, ITGB1BP1, JAG1, JAK2, JMJD6, KAT2B, KAT7, KDM1A, KLF10, KLF13, KLF14, KLF15, KLF2, KLF7, KMT2A,
LDB1, LEF1, LEO1, LHX2, LHX3, LHX4, LMO1, LMO4, LMX1A, LOC100682666, LOC100685048, LOC102151838, LOC102152013, LOC106559928, LOC111098992, LOC119868751, LOC119870872, LOC482938, LOC484341, LOC609817, LPIN1, LPIN2, LRP5, LRP6, MACC1,
MAFA, MAFB, MAFF, MAFG, MAML1, MAML2, MAML3, MAPK15, MAPK7, MAPKAPK5, MAVS, MAX, MBTPS2, MCRS1, MED1, MED12L, MED13L, MEF2A, MEF2C, MEN1, MEOX1, MEOX2, MESP1, MET, METTL23,
MITF, MIXL1, MLX, MLXIP, MLXIPL, MRTFA, MSGN1, MSX1, MYB, MYCN, MYD88, MYF6, MYOD1, NCK1, NCK2, NCOA2, NCOA3, NFATC3, NFE2L2, NFIB, NFIC, NFKBIA, NFKBIZ, NFYA, NFYB,
NFYC, NHLH1, NKRF, NKX2-1, NKX2-4, NKX2-6, NKX2-8, NKX3-1, NKX6-3, NLRC5, NOD2, NOTCH1, NOTCH2, NOTCH3, NPAS4, NPAT, NPM1, NR1H3, NR1I2, NR2E1, NR3C1, NR4A2, NR4A3, NR5A2, NR6A1,
NRL, NUFIP1, OGG1, OGT, ONECUT2, ONECUT3, OSR1, OTX1, OTX2, PAF1, PAGR1, PARP1, PAX1, PAX5, PAX6, PAX9, PDX1, PER1, PFKM, PHOX2A, PHOX2B, PIK3R2, PIN1, PINK1, PKD2,
PKP1, PLAG1, PLAGL1, PLAGL2, PLPP3, PLSCR1, POMC, POU2AF1, POU2F2, POU2F3, POU3F2, POU4F1, POU4F2, POU4F3, PPARGC1A, PPP3CA, PRDM12, PRDM16, PRDM2, PRKD2, PRKN, PROX1, PROX2, PRRX1, PTEN,
PTF1A, PTPRN, RAX, RAX2, RBM14, RBPJL, REPIN1, REST, RFX5, RFX6, RFX7, RGCC, RGMA, RIPK1, RIT2, RNASEL, RNF10, RNF20, RNF220, RNF40, RPRD1B, RPS3, RPS6KA3, RPS6KA5, RREB1,
RRP1B, RUNX1, RUNX2, RUVBL2, SAFB, SALL1, SATB2, SERPINF2, SETX, SFRP2, SHOX, SIX2, SIX3, SIX4, SKAP1, SLC9A1, SMAD3, SMAD4, SMARCB1, SOX30, SOX8, SP1, SP100, SP3, SPAG8,
SPI1, SPIC, SRCAP, SREBF2, SSBP3, ST18, STAT2, STAT3, STAT5A, STAT6, STRA8, SUPT4H1, TAF7, TBL1XR1, TBX19, TBX2, TBX20, TBX21, TBX5, TCEA1, TCF12, TCF15, TCF21, TCF4, TCF7L2,
TEAD3, TFAP4, TFCP2L1, TFCP2L6, TFDP2, TFE3, TFEB, TFR2, THAP3, THRB, TLR3, TLR4, TLR9, TLX1, TLX2, TMF1, TNF, TNIP2, TOX, TOX3, TWIST1, TXK, UBP1, UCN, UHRF1,
USF1, USF2, USP16, UTF1, UXT, VENTX, VEZF1, WBP2, WNT2, WNT3A, WNT5A, WT1, XBP1, XRCC6, YAP1, YY1, ZBED1, ZBED4, ZBTB11, ZBTB16, ZBTB17, ZBTB18, ZBTB49, ZBTB7B, ZEB2,
ZFP28, ZFP62, ZFP91, ZFX, ZIM2, ZKSCAN5, ZMIZ1, ZMIZ2, ZNF142, ZNF143, ZNF175, ZNF189, ZNF219, ZNF24, ZNF250, ZNF263, ZNF276, ZNF335, ZNF34, ZNF341, ZNF382, ZNF391, ZNF395, ZNF398, ZNF407,
ZNF432, ZNF454, ZNF460, ZNF462, ZNF48, ZNF507, ZNF513, ZNF521, ZNF526, ZNF554, ZNF555, ZNF580, ZNF609, ZNF628, ZNF639, ZNF674, ZNF683, ZNF711, ZNF771, ZNF777, ZNF786, ZNF827, ZSCAN20

Genes annotated directly: involved in, IEA; IBA (6):
- ISL1 (ISL LIM homeobox 1)
- MEF2B (myocyte enhancer factor 2B)
- ISL2 (ISL LIM homeobox 2)
- PPARD (peroxisome proliferator activated receptor delta)
- MEF2D (myocyte enhancer factor 2D)
- SRF (serum response factor)

Genes annotated directly: involved in, IBA; IEA (147):
A0A8I3NCX3, A0A8I3NQX9, A0A8I3PA33, A0A8I3PSK4, A0A8I3Q4R3, ABRA, AIRE, AKIRIN1, AKIRIN2, ALX1, ASCL1, ASCL2, ASXL1, ASXL2, ATOH1, ATOH7, ATOH8, BCL11B, BCLAF1, BCLAF3, BHLHE22, BHLHE23, CALCOCO1, CCNT1, CHCHD2,
CHUK, CIITA, CREBBP, CRTC1, CRTC2, CRTC3, DCAF6, DHX9, EP300, FHL5, FOXH1, FUBP3, GABPB1, GABPB2, GATA1, GATA2, GATA3, GATA4, GATA5, GATA6, GLIS2, GMEB1, HIPK2, HLF, HOXA4,
HOXB4, HOXC4, HOXD4, IKBKB, JUN, JUNB, JUND, KANSL3, KAT2A, KMT2D, LMO2, LMO3, LOC119864477, LOC607038, LOC611067, LPIN3, MED13, MED19, MED25, MEIS1, MRTFB, MTF1, MYBL1, MYBL2, MYOCD,
MYOG, NCOA1, NCOA6, NEUROD1, NEUROD2, NEUROD4, NEUROD6, NEUROG1, NEUROG2, NEUROG3, NFAT5, NFATC1, NFATC2IP, NFKB2, NR1D1, NR1D2, NR1H2, NR1H4, NR1I3, NR2C2, NR2E3, OLIG1, OLIG2, PAXBP1, PBX2,
PBX3, PPARGC1B, PPRC1, PRDM10, PTMA, PTMS, PTOV1, RARA, REL, RELA, RELB, RFXANK, RNF4, RXRB, SBNO2, SMAD2, SOX11, SOX12, SOX14, SOX15, SOX17, SOX18, SOX21, SOX3, SOX4,
SOX7, SRY, SS18, SS18L1, SSBP2, SSBP4, TAF3, TET1, TET2, TET3, TFAP2C, TFCP2, THRA, THRAP3, TP53BP1, TP63, USF3, VDR, WWTR1, ZFPM1, ZFPM2, ZNF750

Genes annotated directly: involved in, IBA (25):
- A0A8I3SB09
- ATXN7 (ataxin 7)
- CCNK (cyclin K)
- HNF4A (hepatocyte nuclear factor 4 alpha)
- HNF4G (hepatocyte nuclear factor 4 gamma)
- LDB2 (LIM domain binding 2)
- LOC100856028 (poly(rC)-binding protein 2-like)
- LOC491817 (poly(rC)-binding protein 1-like)
- MEIS2 (Meis homeobox 2)
- NFATC2 (nuclear factor of activated T cells 2)
- NFATC4 (nuclear factor of activated T cells 4)
- PBX1 (PBX homeobox 1)
- PCBP2 (poly(rC) binding protein 2)
- PKNOX1 (PBX/knotted 1 homeobox 1)
- PKNOX2 (PBX/knotted 1 homeobox 2)
- PLAC8A (placenta associated 8A)
- PLAC8B (placenta associated 8B)
- SMARCA5 (SWI/SNF related, matrix associated, actin dependent regulator of chromatin, subfamily a, member 5)
- SMARCAD1 (SWI/SNF-related, matrix-associated actin-dependent regulator of chromatin, subfamily a, containing DEAD/H box 1)
- SP140 (SP140 nuclear body protein)
- TCF20 (transcription factor 20)
- TFAP2D (transcription factor AP-2 delta)
- TFAP2E (transcription factor AP-2 epsilon)
- ZBED3 (zinc finger BED-type containing 3)
- ZC4H2 (zinc finger C4H2-type containing)

Genes annotated directly: involved in, IBA; IEA; ISS (4):
- CTNNB1 (catenin beta 1)
- PPARA (peroxisome proliferator activated receptor alpha)
- PPARG (peroxisome proliferator activated receptor gamma)
- TFAP2B (transcription factor AP-2 beta)

Genes annotated directly: involved in, ISS (8):
- NR4A1 (nuclear receptor subfamily 4 group A member 1)
- SOX9 (SRY-box transcription factor 9)
- IL10 (interleukin 10)
- VEGFA (vascular endothelial growth factor A)
- NME2 (non-metastatic cells 2, protein (NM23B) expressed in)
- MYC (MYC proto-oncogene, bHLH transcription factor)
- GAL (galanin and GMAP prepropeptide)
- IL4 (interleukin 4)

Further genes annotated to more specific terms (37):
- TAF8 (TATA-box binding protein associated factor 8)
- WDR82 (WD repeat domain 82)
- TAF10 (TATA-box binding protein associated factor 10)
- PWWP2B (PWWP domain containing 2B)
- BTBD18 (BTB domain containing 18)
- MED30 (mediator complex subunit 30)
- TAF4B (TATA-box binding protein associated factor 4b)
- MEPCE (methylphosphate capping enzyme)
- AFF1 (ALF transcription elongation factor 1)
- PPP1CA (protein phosphatase 1 catalytic subunit alpha)
- TBP (TATA-box binding protein)
- CDC73 (cell division cycle 73)
- TAF11 (TATA-box binding protein associated factor 11)
- MED24 (mediator complex subunit 24)
- PPP1R10 (protein phosphatase 1 regulatory subunit 10)
- ZMYND8 (zinc finger MYND-type containing 8)
- KAT8 (lysine acetyltransferase 8)
- RBPJ (recombination signal binding protein for immunoglobulin kappa J region)
- MED16 (mediator complex subunit 16)
- MED18 (mediator complex subunit 18)
- MED17 (mediator complex subunit 17)
- TAF5 (TATA-box binding protein associated factor 5)
- SUPT5H (SPT5 homolog, DSIF elongation factor subunit)
- TAF4 (TATA-box binding protein associated factor 4)
- PAXIP1 (PAX interacting protein 1)
- ELL3 (elongation factor for RNA polymerase II 3)
- ELL2 (elongation factor for RNA polymerase II 2)
- LOC610407 (activated RNA polymerase II transcriptional coactivator p15-like)
- LOC119877792 (26S proteasome regulatory subunit 10B)
- LOC102152097 (RNA polymerase II elongation factor ELL2-like)
- MED14 (mediator complex subunit 14)
- TAF6 (TATA-box binding protein associated factor 6)
- PWWP2A (PWWP domain containing 2A)
- ELL (elongation factor for RNA polymerase II)
- SUB1 (SUB1 regulator of transcription)
- HNF1A (HNF1 homeobox A)
- ZNHIT1 (zinc finger HIT-type containing 1)
